# Deficiency of monooxygenase

Organism: Homo sapiens
Source: DisGeNET, all sources
Class: Disease or Syndrome

Score 0.1 to 0.3 (2):
- CYP11B1 (cytochrome P450 family 11 subfamily B member 1)
- CYP17A1 (cytochrome P450 family 17 subfamily A member 1)

Score below 0.1, mostly text-mined (15):
- POMC (proopiomelanocortin)
- CYP11B2 (cytochrome P450 family 11 subfamily B member 2)
- REN (renin)
- CFTR (CF transmembrane conductance regulator)
- CYP2B6 (cytochrome P450 family 2 subfamily B member 6)
- CYP24A1 (cytochrome P450 family 24 subfamily A member 1)
- GH1 (growth hormone 1)
- PLOD1 (procollagen-lysine,2-oxoglutarate 5-dioxygenase 1)
- TGM2 (transglutaminase 2)
- PPIG (peptidylprolyl isomerase G)
- GGCT (gamma-glutamylcyclotransferase)
- CHST14 (carbohydrate sulfotransferase 14)
- CYP2R1 (cytochrome P450 family 2 subfamily R member 1)
- DOCK11 (dedicator of cytokinesis 11)
- LOC110673972

UMLS: C1291314
